TBX4 (T-box transcription factor 4)
Homo sapiens, ChEA3, GTEx co-expression library

Content: the 300 genes whose expression follows the factor's most closely across GTEx samples

Co-expressed genes (300):
SFTA1P, A2M, AGER, TBX2, NKD2, ECEL1P2, NDNF, WNT2, FCN3, EPAS1, TCF21, OR7E47P, RGCC, INMT, TMEM100, ADAMTS8, GGTLC1, VIPR1, GPRC5A, CALCRL, MS4A15, WNT3A, FGFR4, COL6A5, EMP2,
SFTA2, ADGRL2, ACVRL1, LINC02016, CCDC102B, VEGFD, LINC00922, RTKN2, MACF1, FOLR1, LTK, RSPO4, BMP5, COL6A6, LINC01169, NCKAP5, PHEX, RBMS2, SLC6A4, CEMIP2, IL15RA, TFPI, COX4I2, SHROOM4, PLEKHH2,
SLCO2A1, OLR1, BMPR2, PCAT19, GPC3, SLIT2, SFTPB, EFCC1, HECW2, SFTPD, RAMP3, NAPSA, PCDH17, ADGRF5, SLC34A2, DOCK6, CLEC1A, CYP2B7P, STARD8, ICAM1, SLC39A8, TEK, MED4-AS1, CASS4, LINC02898,
FMO2, MSR1, SUSD2, MFAP4, RS1, ROS1, IL7R, SFTPC, PTPRB, SFTPA1, HGF, SCGB3A2, GBP4, RPL13AP17, GALNT18, DRAM1, SCGB1A1, SFTPA2, TBX2-AS1, GRK5, CDH5, TRPC6, IL33R, SMAD6, UNC13B,
LPCAT1, FAM162B, LBH, ACP5, PCDH12, LINC01290, LAMP3, TFEC, TMEM74B, HTR3C, PTGIR, DOCK4, MYO16-AS1, PALD1, PAG1, CACNA2D2, ATP11A, LRRN4, MSN, ABCA3, TNFSF10, LUM, TAMALIN, C3orf36, BCL6B,
LINC02345, LRRC32, CD93, ANKRD29, SRGAP3-AS2, HLA-DRB1, PARP14, TMSB15A, CDC25B, NEDD9, MARCO, C11orf16, KANK3, LAMC3, IGSF10, CTSH, TCIM, KCNA10, C20orf202, ACOXL, PTPN1, RNF145, CEACAM6, CACNA1D, PIEZO2,
ESAM, WARS1, GIMAP8, IDO1, ARSI, LIMD1, LIMCH1, DISP1, KCNS3, SH2D3C, AQP1, MIR4635, THSD1, ALDH3B1, ALPG, GATA2, ARGLU1-DT, RP1, CCDC68, TMEM212, ITGA2, TAL1, PRKCE, ITGA3, TIMP3,
RAB11FIP1, ARAP3, DGKH, TARID, RASIP1, HLA-E, LDB2, EGFL6, SAT1, STING1, AOC3, ARHGEF2, OTULINL, HYAL2, DLC1, GPRIN3, SMURF2, SNTN, CLDN5, CHIAP2, SOSTDC1, TRPV2, SLCO4A1, TOX2, HLA-DRB6,
CPA3, NKD1, F2RL3, PODXL, PAPSS2, RHOBTB2, LRRK2, RAMP2, TSPAN19, ROBO4, MINDY4, MROCKI, TMEM204, TMEM190, CD274, GIMAP5, WWC2, RIN2, FGD5, KIF26B-AS1, WWC3, LURAP1L, NFKBIA, TMEM44, CROCC2,
NOTCH4, CD4, F11R, PARP12, NUFIP2, IL1R1, C8orf34-AS1, FLRT3, GRIN3B, C22orf15, LINC01526, SYT15, PLEKHG2, STOM, PTGS2, TMEM125, PTPN12, ADGRG6, HLA-DPA1, EDNRA, MYO1B, FENDRR, OVCH1, PLXND1, HIGD1B,
SFTA3, KIAA0040, FOXF1, LAMA3, HLA-DPB1, DNAH5, GBP3, IL18BP, IL4R, PLA1A, IRF1, RASGEF1B, RIPOR1, MATN3, ARGLU1, EFNB2, EGFL7, B2M, IFNGR1, CLIC2, TAGLN2, PALM2AKAP2, ECSCR, SAXO2, DCDC2B,
CDHR4, HLA-DMA, MROH9, BMPER, CIBAR2, ANGPT1, GRAMD2A, CLEC14A, EDN1, VEPH1, SCGB3A1, APOL1, SKIL, PICART1, STARD4, MSLN, SLC30A7, ODF2L, CX3CL1, BTN3A3, TNFAIP2, PRKCH, NOSTRIN, LINC01108, AKAP13
